microRNA set: P04393 Ras Pathway
Species: Mus musculus
Database: miEAA, miRWalk Pathways mature

microRNAs (46):
mmu-miR-451a, mmu-miR-143-3p, mmu-miR-1a-3p, mmu-miR-16-5p, mmu-miR-133a-5p, mmu-miR-709, mmu-miR-146a-5p, mmu-miR-362-5p, mmu-miR-7b-5p, mmu-miR-93-5p, mmu-miR-9-5p, mmu-miR-31-5p, mmu-miR-122-5p, mmu-miR-425-5p, mmu-miR-141-3p, mmu-miR-15a-5p, mmu-miR-124-3p, mmu-miR-149-5p, mmu-miR-20a-5p, mmu-miR-324-3p, mmu-miR-200b-3p, mmu-miR-190a-5p, mmu-miR-17-5p, mmu-miR-92a-3p, mmu-miR-541-5p,
mmu-miR-133a-3p, mmu-miR-223-3p, mmu-miR-758-3p, mmu-miR-106a-5p, mmu-mir-137, mmu-miR-181a-5p, mmu-miR-125b-5p, mmu-miR-200c-3p, mmu-miR-301b-3p, mmu-miR-26a-5p, mmu-miR-101a-3p, mmu-miR-326-3p, mmu-miR-19b-3p, mmu-miR-136-5p, mmu-let-7b-5p, mmu-miR-340-5p, mmu-miR-155-5p, mmu-miR-106b-5p, mmu-miR-34b-5p, mmu-miR-297a-5p, mmu-miR-30e-5p
